# cell-cell recognition

Organism: Homo sapiens
Source: Gene Ontology annotations
Aspect: biological process
Evidence codes: IDA direct assay; IEA electronic annotation; ISS sequence or structural similarity; TAS traceable author statement

Cell recognition between cells. May involve the formation of specialized cell junctions.

Genes annotated directly (6):
- CLEC4M (C-type lectin domain family 4 member M): involved in, TAS PMID:11337487; IEA
- PCDHB6 (protocadherin beta 6): involved in, ISS
- FUT3 (fucosyltransferase 3 (Lewis blood group)): acts upstream of positive effect, IDA PMID:12668675
- PCDHA7 (protocadherin alpha 7): involved in, ISS
- ST6GALNAC6 (ST6 N-acetylgalactosaminide alpha-2,6-sialyltransferase 6): acts upstream of positive effect, IDA PMID:12668675 | involved in, IEA
- CD209 (CD209 molecule): involved in, TAS PMID:11337487; IEA

Further genes annotated to more specific terms (39):
CCL21, CD6, ZPBP2, ALDOA, ZAN, TEX101, PRSS37, MSN, FETUB, DCST2, PRSS55, TMEM81, SPPL2C, PCSK4, CD9, CCL19, SPAM1, LY6K, FREY1, SPA17, SPACA4, ZP2, ZP3, SPACA6, UBAP2L,
ZP1, DCST1, VDAC2, CD81, ZPBP, FER1L5, PRF1, ADAM32, ADAM18, ZP4, IZUMO1R, ADAM2, SPESP1, IZUMO1

Identifier: GO:0009988
Parent terms: is a cell recognition
Child terms with annotated genes: immunological synapse formation (6); sperm-egg recognition (33)
